Gene set: Oculocutaneous albinism type 3
Species: Homo sapiens
Database: Enrichr library Rare Diseases AutoRIF ARCHS4 Predictions
Set type: genes associated with a disease
Resource: https://amp.pharm.mssm.edu/geneshot/

Genes (200):
ANKRD40, SLC5A4, IGSF3, ADAM10, MTMR2, ARF6, NDUFC2, CLCN7, ATP6V1C1, DAB2, UBL3, TYRP1, USP22, RAB38, FAM167B, TRAK2, AVPI1, IDH3A, MLANA, SLC35F2, WDFY1, TDRD3, SLC18B1, FARP2, SNCA,
NCS1, SLC5A3, INPP4B, MYO10, ST3GAL6, FMN1, MAGEC1, CIT, SSX4, OSGIN1, SEMA6A, GPNMB, TBC1D7, GAS7, SNX30, P2RX7, DYNC2H1, SLC23A2, BCAN, OCA2, PHACTR1, GPAT4, CYGB, PPP6R3, OSBPL1A,
VAT1, NAV2, UCN2, PLEKHB2, MRE11, MYO5A, PAX3, QPCT, RPS6KA2, RASSF8, SORT1, GAPDHS, CCDC82, ABCB5, SLC16A6, PSEN2, GPI, ASAH1, GPR161, PSMB4, L1CAM, RAP2B, IGSF11, TIMP2, WSB2,
GMPR, BACE2, CNP, FAM53B, PRKD3, S100B, CD44, RP11-1084J3.1, MFSD12, TEKTIP1, ARHGEF11, OSTM1, CEP57, TFAP2A, EXOC3, GLMP, NQO1, TPCN2, ATP6V0A1, HMCN1, ROPN1B, ANXA5, TBC1D16, TMEM33, PER3,
MDM2, NT5DC3, DSTYK, SLC45A2, CCN3, ROPN1, CLNS1A, ERBB3, ITPKB, GSTP1, MIMS1, RAB32, TRPM1, TYR, PMEL, TTYH3, RP11-566K11.2, IGSF8, CD63, ATP1A1, PTTG1IP, SLC6A17, LYST, ALDOA, C10orf90,
PIR, PPARGC1A, BIRC7, ETV5, NARS2, KCNA2, TRIM51, CDH19, PLOD3, CTNNB1, TNFRSF14, TSBP1, ALX1, CSPG4, UAP1L1, ATP10A, UGCG, ST3GAL4, LGI3, ST6GALNAC2, PCDHGA12, GPR137B, SNAI2, EDNRB, TTYH2,
CDK2, SOX10, ITGAV, RXRG, CAPN3, INCENP, SPCS2, HEXA, MCC, ALG8, STK32A, TDRD12, SLC6A15, NNT, CRTAP, FRG2DP, LZTS1, SSX4B, MMP17, SLC25A5, HMG20B, DCT, STXBP1, SLC1A4, CAMSAP2,
CABLES1, SDCBP, KCNAB2, CRTAC1, ABR, SLC24A5, CYTH3, TWF1, HPS4, GPR143, KIAA0930, SGK1, MITF, DAAM2, GNG12, SPMIP2, SASH1, CHCHD6, MICAL3, WFDC1, SPTBN1, KIT, PLXNC1, MLPH, MCF2L
